Mitochondrial sorting and assembly machinery complex
Homo sapiens, Enrichr library Jensen COMPARTMENTS

Set type: proteins located in a subcellular compartment
Resource: http://compartments.jensenlab.org/

Genes (124):
NAT10 NOC2L CNOT6L TOMM20 HOXB9 MTX2 ADRB3 SLC10A2 ADRA1B HTR3B CLSTN2 SIK2 PKN1 ABCB1 BDP1 HSD11B2 HLA-DPB1 BDKRB1 RNH1 ANKS6 OGA SAMM50 VDAC2 SPAG17 TLX1NB
NPLOC4 STAC3 LIAS KNG1 ZRANB3 SLC22A2 LPAR1 EPHA8 TSHZ1 PER2 FAS-AS1 ALPP MIMT1 PABPC1 SMU1 P2RX6 PABPC4 TAB2 P2RY6 XRCC6 ABCB4 ZNF148 CNOT1 SLC47A2 PHF20
ABCG2 DCP2 SLC22A8 TOB1 MTX1 PEAK1 PAM HSF4 BTG3 RRS1 TDG P2RX5 AMY2B PSMA7 RASD2 ERBB2 IPO5 TOB2 A1BG BTG4 CUX1 HTRA3 FGFBP2 IL1R2 NEK4
TOMM5 SLC47A1 SMOX HBM NQO2 TRPC4 BTG2 LPAR6 S100G AKR1C1 TOMM7 AGA CNOT7 ABCC4 CNOT8 BDKRB2 CHCHD3 OTOA SLC15A1 SATB2 GTF3C1 APEH GYS2 DIXDC1 ASMT
TOMM22 VIPR2 TOMM6 GYS1 PRMT1 HLA-DQA1 MC3R PER3 SLC27A6 VDR MPG ANKS3 LPAR2 VDAC1 OFD1 ADCYAP1R1 CNOT3 PDLIM5 TOMM70 NPY1R INPPL1 SLC27A1 PDZD11 CNOT6
